Testotoxicosis
Homo sapiens, Enrichr library GeDiPNet 2023

Set type: genes associated with a disease
Resource: http://gedipnet.bicnirrh.res.in/

Genes (12):
- INHBB (inhibin subunit beta B)
- INHA (inhibin subunit alpha)
- LHCGR (luteinizing hormone/choriogonadotropin receptor)
- PTGS2 (prostaglandin-endoperoxide synthase 2)
- KISS1R (KISS1 receptor)
- MKRN3 (makorin ring finger protein 3)
- IGF1 (insulin like growth factor 1)
- GNRH1 (gonadotropin releasing hormone 1)
- STON1-GTF2A1L (STON1-GTF2A1L readthrough)
- GNAS (GNAS complex locus)
- GTF2A1L (general transcription factor IIA subunit 1 like)
- LHB (luteinizing hormone subunit beta)
